Albedo
Homo sapiens, Enrichr library Jensen TISSUES

Set type: genes or proteins expressed in a tissue or cell type
Resource: http://tissues.jensenlab.org/

Genes (12):
- TUG1 (taurine up-regulated 1)
- POLA1 (DNA polymerase alpha 1, catalytic subunit)
- PARTICL (promoter of MAT2A antisense radiation-induced circulating long non-coding RNA)
- GCM2 (GCM transcription factor 2)
- AKAP9 (A-kinase anchoring protein 9)
- RFFL (ring finger and FYVE like domain containing E3 ubiquitin protein ligase)
- ONECUT3 (one cut homeobox 3)
- PLUT (PDX1 associated lncRNA, upregulator of transcription)
- EHD1 (EH domain containing 1)
- MOXD1 (monooxygenase DBH like 1)
- TRAK2 (trafficking kinesin protein 2)
- USP39 (ubiquitin specific peptidase 39)
